GO term: cytoskeletal motor activity
Species: Gallus gallus
Database: Gene Ontology annotations
Description: Generation of force resulting in movement, for example along a microfilament or microtubule, or in torque resulting in membrane scission or rotation of a flagellum. The energy required is obtained either from the hydrolysis of a nucleoside triphosphate or by an electrochemical proton gradient (proton-motive force).
Identifier: GO:0003774
Parent terms: is a molecular_function
Child terms with annotated genes: microfilament motor activity (34); microtubule motor activity (54)
Aspect: molecular function
Evidence codes: IBA biological aspect of ancestor; IEA electronic annotation; ISS sequence or structural similarity

Genes annotated directly (2):
- MYL3 (myosin, light chain 3, alkali; ventricular, skeletal, slow): enables, IBA
- MYO6 (myosin VI): enables, IEA; ISS

Genes annotated directly: enables, IEA (79):
KIF6, MYO19, MYH11, KIF4B, KIF3C, KIF11, MYO3B, KIF26A, KIF27, KIF28P, KIF25, MYO3AL, MYO1G, MYO1D, MYO9B, MYO10, MYO7B, KIF13B, MYH15, MYO1F, KIF14, KIF5C, KIF21A, MYO7L2, MYO5C,
KIFC2, MYH7, KIF16B, KIF20A, P13538, MYO9A, KIF5B, MYO1C, STARD9, MYH1F, MYO7A, KIF24, KIF18A, KIF21B, KIF7, KIF9, MYO1A, KIF2A, MYO1E, KIF19, MYO1H, KIF26B, KIF1A, KIF3B, MYH10,
CENPE, A0A8V0Z2K3, MYH7B, KIF23, A0A8V0YLL0, MYO5B, MYO1B, KIF20B, LOC121108491, KIFC1, KIF20AL, KIF13A, LOC107050879, A0A8V1AK17, A0A8V0YDQ8, KIF12, KIF18B, MYO5A, MYO3A, MYO16, MYO10L, MYH9, MYH1B, MYH1C, KIF2C,
KIF15, KIF2B, KIF3A, KIF1B

Further genes annotated to more specific terms (17):
A0A8V0X8G2 ACTC1 DNAH1 DNAH10 DNAH12 DNAH17 DNAH3 DNAH5 DNAH5L DNAH7 DNAH8 DNAH9 DYNC1H1 DYNC2H1 MYL1 MYL6 P29616
